Cell type: Tumor-infiltrating CD8+ T cell, Skin, Melanoma
Species: Mus musculus
Database: CellMarker 2.0
Papers: Enhanced Phenotype Definition for Precision Isolation of Precursor Exhausted Tumor-Infiltrating CD8 T Cells. Frontiers in immunology 2020 (PMID 32174925)
Tissue: Skin
Condition: Melanoma

Marker genes (3):
- Entpd1 (ectonucleoside triphosphate diphosphohydrolase 1): experiment (PMID 32174925)
- Havcr2 (hepatitis A virus cellular receptor 2): reported as Tim3; experiment (PMID 32174925)
- Pdcd1 (programmed cell death 1): reported as PD-1; experiment (PMID 32174925)
